1,3-beta-D-glucan synthase complex
Candida parapsilosis CDC317, Gene Ontology annotations

A protein complex that catalyzes the transfer of a glucose group from UDP-glucose to a (1->3)-beta-D-glucan chain.

Identifier: GO:0000148
Synonyms: (1->3)-beta-glucan synthase complex; 1,3-beta-glucan synthase complex
Parent terms: is a transferase complex
Aspect: cellular component
Evidence codes: IEA electronic annotation

Genes annotated directly (2):
- FKS2: part of, IEA
- GSL1 (Gsl1p): part of, IEA
